# spermatid development

Organism: Bos taurus
Source: Gene Ontology annotations
Aspect: biological process
Evidence codes: IBA biological aspect of ancestor; IEA electronic annotation; ISS sequence or structural similarity

The process whose specific outcome is the progression of a spermatid over time, from its formation to the mature structure.

Genes annotated directly (4):
- CCDC42 (coiled-coil domain containing 42): involved in, ISS; IBA; IEA
- PRM2 (protamine 2): involved in, IEA; IBA
- RFX2 (regulatory factor X2): involved in, ISS; IBA
- TSSK1 (testis specific serine kinase 1): involved in, IBA; IEA; ISS

Genes annotated directly: involved in, IBA (6):
DPY19L2 FNDC3A RSPH1 SYCP3 TSSK6 ZMYND15

Genes annotated directly: involved in, IEA; ISS (5):
TDRD5, FXR1, DDX25, FNDC8, SPACDR

Genes annotated directly: involved in, IEA (17):
- ACRBP (acrosin binding protein)
- ADAD2 (adenosine deaminase domain containing 2)
- ADGRG2 (adhesion G protein-coupled receptor G2)
- CCDC146 (coiled-coil domain containing 146)
- CCDC181 (coiled-coil domain containing 181)
- CCDC62 (coiled-coil domain containing 62)
- KAT5 (lysine acetyltransferase 5)
- MEIOC (meiosis specific with coiled-coil domain)
- NECTIN2 (nectin cell adhesion molecule 2)
- NME5 (NME/NM23 family member 5)
- PIWIL1 (piwi like RNA-mediated gene silencing 1)
- SPATA16 (spermatogenesis associated 16)
- SPINK2B (serine peptidase inhibitor, Kazal type 2B)
- TSSK2 (testis specific serine kinase 2)
- TSSK4 (testis specific serine kinase 4)
- TTC21A (tetratricopeptide repeat domain 21A)
- TUBG1 (tubulin gamma 1)

Genes annotated directly: involved in, ISS; IEA (4):
CCIN TNP1 ACTL7A SEPTIN12

Genes annotated directly: involved in, ISS (8):
- CIB1 (calcium and integrin binding 1)
- SEPTIN14 (septin 14)
- PLD6 (phospholipase D family member 6)
- KLC3 (kinesin light chain 3)
- PDCL2 (phosducin like 2)
- ASB14 (ankyrin repeat and SOCS box containing 14)
- DRC9 (dynein regulatory complex subunit 9)
- CCDC63 (coiled-coil domain containing 63)

Genes annotated directly: involved in, IBA; IEA (4):
ADGB, GALNTL5, RIMBP3B, TSSK3

Further genes annotated to more specific terms (78):
- CATSPERB (cation channel sperm associated auxiliary subunit beta)
- ARMC12 (armadillo repeat containing 12)
- CFAP61 (cilia and flagella associated protein 61)
- ROPN1 (rhophilin associated tail protein 1)
- PSME4 (proteasome activator subunit 4)
- IQCF1 (IQ motif containing F1)
- EFCAB9 (EF-hand calcium binding domain 9)
- CFAP58 (cilia and flagella associated protein 58)
- GARIN1A (golgi associated RAB2 interactor 1A)
- SEH1L (SEH1 like nucleoporin)
- LRRC46 (leucine rich repeat containing 46)
- SPEM1 (spermatid maturation 1)
- MEIG1 (meiosis/spermiogenesis associated 1)
- CHD5 (chromodomain helicase DNA binding protein 5)
- BSP5 (binder of sperm 5)
- CATSPER3 (cation channel sperm associated 3)
- LOC100299268 (seminal plasma protein A3)
- H2BC1 (H2B clustered histone 1)
- DNAH12 (dynein axonemal heavy chain 12)
- CABYR (calcium binding tyrosine phosphorylation regulated)
- RNF8 (ring finger protein 8)
- CATSPER4 (cation channel sperm associated 4)
- CYLC1 (cylicin 1)
- CFAP157 (cilia and flagella associated protein 157)
- CFAP97D1 (CFAP97 domain containing 1)
- BRDT (bromodomain testis associated)
- PRKACA (protein kinase cAMP-activated catalytic subunit alpha)
- DRC7 (dynein regulatory complex subunit 7)
- AGFG2 (ArfGAP with FG repeats 2)
- PLN (phospholamban)
- ABHD2 (abhydrolase domain containing 2, acylglycerol lipase)
- ROPN1L (rhophilin associated tail protein 1 like)
- CATSPERD (cation channel sperm associated auxiliary subunit delta)
- DNAH1 (dynein axonemal heavy chain 1)
- TTLL1 (TTL family tubulin polyglutamylase complex subunit L1)
- F1MJB9
- CCER1 (coiled-coil glutamate rich protein 1)
- SPEF2 (sperm flagellar 2)
- IFT81 (intraflagellar transport 81)
- PCSK4 (proprotein convertase subtilisin/kexin type 4)
- DEFB1 (beta-defensin 1)
- CEP131 (centrosomal protein 131)
- BSP1 (binder of sperm 1)
- RSPH6A (radial spoke head 6 homolog A)
- CATSPERZ (catsper channel auxiliary subunit zeta)
- ELSPBP1 (epididymal sperm binding protein 1)
- PRM1 (protamine 1)
- IZUMO3 (IZUMO family member 3)
- CFAP53 (cilia and flagella associated protein 53)
- CFTR (CF transmembrane conductance regulator)
- CFAP43 (cilia and flagella associated protein 43)
- GK2 (glycerol kinase 2)
- VPS13B (vacuolar protein sorting 13 homolog B)
- SPAG17 (sperm associated antigen 17)
- SLC26A3 (solute carrier family 26 member 3)
- BSP3 (binder of sperm 3)
- TNP2 (transition protein 2)
- PFN4 (profilin family member 4)
- ZPBP2 (zona pellucida binding protein 2)
- SPACA1 (sperm acrosome associated 1)
- TMPRSS12 (transmembrane serine protease 12)
- ARMC2 (armadillo repeat containing 2)
- SPICE1 (spindle and centriole associated protein 1)
- VDAC3 (voltage dependent anion channel 3)
- YIF1B (Yip1 interacting factor homolog B, membrane trafficking protein)
- AGFG1 (ArfGAP with FG repeats 1)
- CFAP20 (cilia and flagella associated protein 20)
- CATSPERE (catsper channel auxiliary subunit epsilon)
- ZMYND12 (zinc finger MYND-type containing 12)
- ACTL9 (actin like 9)
- DNAH7 (dynein axonemal heavy chain 7)
- GARIN1B (golgi associated RAB2 interactor 1B)
- DNAH3 (dynein axonemal heavy chain 3)
- SPPL2C (signal peptide peptidase like 2C)
- TTC12 (tetratricopeptide repeat domain 12)
- CFAP206 (cilia and flagella associated protein 206)
- CATSPER2 (cation channel sperm associated 2)
- TPGS1 (tubulin polyglutamylase complex subunit 1)

Identifier: GO:0007286
Synonyms: spermatid cell development; spermiogenesis
Parent terms: is a germ cell development; part of spermatid differentiation
Child terms with annotated genes: acrosome assembly (18); spermatid nucleus differentiation (15); sperm individualization (2); sperm capacitation (25); sperm flagellum assembly (36); manchette assembly (6); manchette disassembly (1); intramanchette transport (1)
